normal volume aseptate spheroid vegetative cell
Schizosaccharomyces pombe, PomBase single-locus phenotype annotations

A cell morphology phenotype observed in the vegetative growth phase of the life cycle in which a cell is shaped in the form of a spheroid, has no septum, and has a normal volume.

Identifier: FYPO:0006192
Synonyms: normal volume aseptate rounded vegetative cell
Parent terms: is a normal volume spheroid vegetative cell; is a aseptate

Genes whose perturbation gives this phenotype (1):
- mor2 (morphogenesis protein Mor2): mor2-786 (nucleotide_mutation, Not assayed or wild type, microscopy) PMID:12234926
